Set: KEGG_MEDICUS_REFERENCE_EXPORT_OF_CA2_FROM_LYSOSOME
Species: Homo sapiens
Database: MSigDB 2026.2.Hs, KEGG MEDICUS pathways
Description: Pathway Definition from KEGG: Ca2+(lyso) -- MCOLN,TPC -> Ca2+(cyto). Export of Ca2+ from Lysosome. Pathway ID: N02029. Pathway type: Reference. Pathway class: nt06551 Lysosome.
Exact source: N02029

Members (5):
- MCOLN1 (mucolipin TRP cation channel 1)
- MCOLN2 (mucolipin TRP cation channel 2)
- MCOLN3 (mucolipin TRP cation channel 3)
- TPCN1 (two pore segment channel 1)
- TPCN2 (two pore segment channel 2)
